M.vl
Caenorhabditis elegans, Alliance of Genome Resources curated wild-type expression

post-embryonic cell of pedigree M.vl

Identifier: WBbt:0007178
Parent terms: is a post-embryonic cell

Genes expressed here (3):
- hlh-8 (Twist-related protein): (Nematoda Life Stage, immunohistochemistry) PMID:9716413; (Nematoda Life Stage, in situ reporter) PMID:9716413
- mls-2 (Homeobox protein mls-2): (Nematoda Life Stage, immunohistochemistry) PMID:16107479
- inx-3 (Innexin-3): (Nematoda Life Stage, immunohistochemistry) PMID:12679112
